Regulator: PIAS2 (protein inhibitor of activated STAT 2)
Species: Homo sapiens
Database: RegNetwork

Targets (30):
- STAT6 (signal transducer and activator of transcription 6)
- STAT4 (signal transducer and activator of transcription 4)
- PARK7 (Parkinsonism associated deglycase)
- DDX39B (DExD-box helicase 39B)
- HDAC3 (histone deacetylase 3)
- STAT2 (signal transducer and activator of transcription 2)
- CDKN2B (cyclin dependent kinase inhibitor 2B)
- MBD1 (methyl-CpG binding domain protein 1)
- SMAD4 (SMAD family member 4)
- UBE2I (ubiquitin conjugating enzyme E2 I)
- MYC (MYC proto-oncogene, bHLH transcription factor)
- SNIP1 (Smad nuclear interacting protein 1)
- GTF2IRD1 (GTF2I repeat domain containing 1)
- ELK1 (ETS transcription factor ELK1)
- MYCN (MYCN proto-oncogene, bHLH transcription factor)
- NAV2 (neuron navigator 2)
- AR (androgen receptor)
- MUC1 (mucin 1, cell surface associated)
- PIAS1 (protein inhibitor of activated STAT 1)
- GRM8 (glutamate metabotropic receptor 8)
- STAT5B (signal transducer and activator of transcription 5B)
- SUMO1 (small ubiquitin like modifier 1)
- STAT1 (signal transducer and activator of transcription 1)
- CHMP4B (charged multivesicular body protein 4B)
- LRRN3 (leucine rich repeat neuronal 3)
- MSX2 (msh homeobox 2)
- GTF2I (general transcription factor IIi)
- MAX (MYC associated transcriptional regulator X)
- STAT3 (signal transducer and activator of transcription 3)
- STAT5A (signal transducer and activator of transcription 5A)
